Disease: congenital myasthenic syndrome 20
Species: Homo sapiens
Database: Rat Genome Database disease ontology annotations
Description: A congenital myasthenic syndrome characterized by autosomal recessive inheritance of severe hypotonia associated with episodic apnea that has material basis in homozygous or compound heterozygous mutation in the SLC5A7 gene on chromosome 2q12.
Identifier: DOID:0110661
Synonyms: CMS20; congenital myasthenic syndrome 20 presynaptic
Parent terms: is a autosomal recessive disease; is a congenital myasthenic syndrome
Evidence codes: IAGP association of genotype and phenotype

Genes annotated directly (2):
- SLC5A7 (solute carrier family 5 member 7): IAGP from ClinVar; IAGP from OMIM; IAGP from ClinVar PMID:15173594; 5 more
- SLC22A5 (solute carrier family 22 member 5): IAGP from ClinVar PMID:11715001
